# immunodeficiency 81

Organism: Homo sapiens
Source: Alliance of Genome Resources disease annotations
Evidence codes: IAGP association of genotype and phenotype

A primary immunodeficiency disease that is characterized by highly variable phenotype that may include both immunodeficiency with recurrent infections, including bacterial and fungal infections, as well as autoimmune features, including autoimmune hemolytic anemia, pancytopenia, thrombocytopenia, and inflammatory bowel disease and that has material basis in homozygous or compound heterozygous mutation in the SLP76 gene on chromosome 5q33.

Associated genes (1):
- LCP2 (lymphocyte cytosolic protein 2): implicated, IAGP

Identifier: DOID:0061052
Synonyms: IMD81
Parent terms: is a autosomal recessive disease; is a primary immunodeficiency disease
